Organism: Homo sapiens
Source: miEAA, TransmiR Transcription factors precursor

microRNAs (118):
hsa-mir-10396a, hsa-mir-10399, hsa-mir-11401, hsa-mir-1205, hsa-mir-12136, hsa-mir-1236, hsa-mir-126, hsa-mir-1302-5, hsa-mir-1322, hsa-mir-141, hsa-mir-144, hsa-mir-146a, hsa-mir-148b, hsa-mir-151a, hsa-mir-181a-2, hsa-mir-181b-2, hsa-mir-1914, hsa-mir-194-1, hsa-mir-200c, hsa-mir-21, hsa-mir-215, hsa-mir-2278, hsa-mir-23b, hsa-mir-24-1, hsa-mir-27b,
hsa-mir-3115, hsa-mir-3140, hsa-mir-3142, hsa-mir-3146, hsa-mir-3150a, hsa-mir-3177, hsa-mir-3183, hsa-mir-3189, hsa-mir-3193, hsa-mir-324, hsa-mir-335, hsa-mir-3648-2, hsa-mir-3675, hsa-mir-3677, hsa-mir-3681, hsa-mir-4257, hsa-mir-4263, hsa-mir-4425, hsa-mir-4448, hsa-mir-4453, hsa-mir-4457, hsa-mir-4484, hsa-mir-4485, hsa-mir-4506, hsa-mir-4507,
hsa-mir-4511, hsa-mir-4512, hsa-mir-4518, hsa-mir-451a, hsa-mir-4521, hsa-mir-4530, hsa-mir-4537, hsa-mir-4538, hsa-mir-4539, hsa-mir-4635, hsa-mir-4638, hsa-mir-4645, hsa-mir-4646, hsa-mir-4657, hsa-mir-4668, hsa-mir-4690, hsa-mir-4706, hsa-mir-4716, hsa-mir-4720, hsa-mir-4721, hsa-mir-4727, hsa-mir-4729, hsa-mir-4732, hsa-mir-4757, hsa-mir-4761,
hsa-mir-4766, hsa-mir-4802, hsa-mir-4803, hsa-mir-486-1, hsa-mir-492, hsa-mir-4999, hsa-mir-5087, hsa-mir-5091, hsa-mir-5194, hsa-mir-5196, hsa-mir-548s, hsa-mir-5571, hsa-mir-5684, hsa-mir-5698, hsa-mir-583, hsa-mir-588, hsa-mir-6077, hsa-mir-6081, hsa-mir-612, hsa-mir-647, hsa-mir-648, hsa-mir-6504, hsa-mir-6513, hsa-mir-661, hsa-mir-663a,
hsa-mir-6741, hsa-mir-6766, hsa-mir-6802, hsa-mir-6803, hsa-mir-6804, hsa-mir-6816, hsa-mir-6831, hsa-mir-6859-1, hsa-mir-6859-3, hsa-mir-6863, hsa-mir-6878, hsa-mir-760, hsa-mir-7846, hsa-mir-7847, hsa-mir-7854, hsa-mir-8072, hsa-mir-8089, hsa-mir-940

microRNA set: TBL1XR1
